Disease: Anterior Choroidal Artery Infarction
Species: Homo sapiens
Database: DisGeNET, curated associations
UMLS: C0751012
Class: Disease or Syndrome

Associated genes (11):
- ADH1B (alcohol dehydrogenase 1B (class I), beta polypeptide): score 0.30; CTD; 1 papers
- ALOX5AP (arachidonate 5-lipoxygenase activating protein): score 0.30; CTD; 0 papers
- F2 (coagulation factor II, thrombin): score 0.30; CTD; 0 papers
- F5 (coagulation factor V): score 0.30; CTD; 0 papers
- HBA1 (hemoglobin subunit alpha 1): score 0.30; CTD; 1 papers
- NOS3 (nitric oxide synthase 3): score 0.30; CTD; 0 papers
- NPY (neuropeptide Y): score 0.30; CTD; 1 papers
- PLAT (plasminogen activator, tissue type): score 0.30; CTD; 6 papers
- PLAU (plasminogen activator, urokinase): score 0.30; CTD; 3 papers
- PRKCH (protein kinase C eta): score 0.30; CTD; 0 papers
- VDR (vitamin D receptor): score 0.30; CTD; 1 papers
